Organism: Sus scrofa
Source: Gene Ontology annotations
Aspect: molecular function
Evidence codes: IBA biological aspect of ancestor

Genes annotated directly (1):
- MRAP: enables, IBA

GO term: type 5 melanocortin receptor binding
Binding to a type 5 melanocortin receptor.
Identifier: GO:0031783
Parent terms: is a melanocortin receptor binding
